microRNA set: GO0005587 collagen type iv
Species: Mus musculus
Database: miEAA, miRWalk GO mature

microRNAs (9):
- mmu-miR-29b-3p
- mmu-miR-124-3p
- mmu-miR-541-5p
- mmu-miR-24-3p
- mmu-miR-9-5p
- mmu-miR-181a-5p
- mmu-let-7b-5p
- mmu-miR-15a-5p
- mmu-miR-17-5p
